Organism: Homo sapiens
Source: RegNetwork

Targets (4):
- BHLHE40 (basic helix-loop-helix family member e40)
- CCND1 (cyclin D1)
- MLH1 (mutL homolog 1)
- MYOD1 (myogenic differentiation 1)

Regulator: BHLHE41 (basic helix-loop-helix family member e41)
